TTLL1 (Homo sapiens): relations recorded in curated interaction databases

TTLL1 interacts with ANAPC1 (BioGRID) [PMID 26186194]; ANAPC16 (BioGRID) [PMID 26186194, 33961781]; ANAPC2 (IntAct/BioGRID) [PMID 26186194, 28514442, 33961781]; ANAPC4 (IntAct/BioGRID) [PMID 26186194, 28514442, 33961781]; ANAPC5 (IntAct/BioGRID) [PMID 26186194, 28514442]; CAMK2B (BioGRID) [PMID 33961781]; CCT6B (BioGRID) [PMID 26186194]; CDC16 (IntAct/BioGRID) [PMID 26186194, 28514442, 33961781]; CDC23 (IntAct/BioGRID) [PMID 26186194, 28514442, 33961781]; CDC27 (IntAct/BioGRID) [PMID 26186194, 28514442, 33961781]; CSTPP1 (IntAct/BioGRID) [PMID 26186194, 28514442, 33961781]; DNAJB4 (IntAct/BioGRID) [PMID 26186194, 28514442, 33961781]; H1-2 (IntAct/BioGRID) [PMID 30021884]; H1-5 (IntAct/BioGRID) [PMID 30021884]; HECTD1 (IntAct/BioGRID) [PMID 26186194, 28514442, 33961781]; HERC1 (BioGRID) [PMID 26186194]; LRRC49 (IntAct/BioGRID) [PMID 26186194, 28514442, 33961781]; LRRK2 (IntAct/BioGRID) [PMID 29513927]; NICN1 (IntAct/BioGRID) [PMID 28514442, 33961781]; SANBR (IntAct/BioGRID) [PMID 28514442, 33961781]; TBC1D19 (IntAct/BioGRID) [PMID 26186194, 28514442, 33961781]; TCP1 (IntAct/BioGRID) [PMID 30021884]; TPGS1 (IntAct/BioGRID) [PMID 26186194, 28514442, 33961781]; TPGS2 (IntAct/BioGRID) [PMID 26186194, 28514442, 33961781]; VCPIP1 (IntAct/BioGRID) [PMID 26186194, 28514442].
TTLL1 is in a complex with LRRC49 (IntAct) [PMID 14681455, 17499049, 34782749, 35357568]; NICN1 (IntAct) [PMID 14681455, 17499049, 34782749, 35357568]; TPGS1 (IntAct) [PMID 14681455, 17499049, 34782749, 35357568]; TPGS2 (IntAct) [PMID 14681455, 17499049, 34782749, 35357568].